# PLEKHF1

Organism: Homo sapiens
Source: miEAA, miRTarBase mature

microRNAs (2):
hsa-miR-331-3p hsa-miR-335-5p
